cellular response to DNA damage stimulus (GO:0006974)
Saccharomyces cerevisiae, YeastEnrichr library GO Biological Process 2018

Set type: genes annotated to a Gene Ontology biological process

Genes (66):
- MMS4 (Mms4p)
- EAF6 (Eaf6p)
- RFA1 (replication factor A subunit protein RFA1)
- RPS3 (40S ribosomal protein uS3 RPS3)
- MGM101 (Mgm101p)
- UFO1 (SCF ubiquitin ligase complex subunit UFO1)
- MEC3 (Mec3p)
- RTS2 (Rts2p)
- DEF1 (DNA damage-responsive RNA polymerase-degradation factor DEF1)
- RFA2 (Rfa2p)
- YNK1 (nucleoside diphosphate kinase)
- PAN3 (PAN-complex poly(A)-binding subunit PAN3)
- INO80 (chromatin-remodeling ATPase INO80)
- NSE1 (Smc5-Smc6 complex subunit NSE1)
- GRR1 (SCF ubiquitin ligase complex subunit GRR1)
- PHO85 (cyclin-dependent serine/threonine-protein kinase PHO85)
- SNF5 (Snf5p)
- DIN7 (exodeoxyribonuclease DIN7)
- EAF5 (Eaf5p)
- LYS20 (homocitrate synthase LYS20)
- MMS22 (Mms22p)
- RPB9 (DNA-directed RNA polymerase II core subunit RPB9)
- TOS4 (Tos4p)
- MEC1 (protein kinase MEC1)
- EPL1 (Epl1p)
- SOH1 (mediator complex subunit SOH1)
- EAF7 (Eaf7p)
- MMS21 (SUMO ligase MMS21)
- DNA2 (bifunctional ATP-dependent DNA helicase/ssDNA endodeoxyribonuclease DNA2)
- HTA1 (histone H2A)
- EAF3 (Eaf3p)
- MRE11 (MRX complex nuclease subunit)
- EAF1 (Eaf1p)
- HOF1 (formin-binding protein HOF1)
- DDR48 (DNA damage-responsive protein 48)
- DCC1 (Dcc1p)
- NUP84 (Nup84p)
- PIN4 (Pin4p)
- RTT109 (H3 histone acetyltransferase RTT109)
- PTC2 (type 2C protein phosphatase PTC2)
- PSO2 (DNA cross-link repair protein PSO2)
- RAD6 (E2 ubiquitin-conjugating protein RAD6)
- RAD17 (Rad17p)
- NTG1 (bifunctional N-glycosylase/AP lyase NTG1)
- ACT1 (actin)
- DUN1 (serine/threonine protein kinase DUN1)
- NSE5 (Smc5-Smc6 complex subunit NSE5)
- RFA3 (Rfa3p)
- RDH54 (DNA-dependent ATPase RDH54)
- RAD9 (chromatin-binding protein RAD9)
- IRC21 (Irc21p)
- NSE3 (Smc5-Smc6 complex subunit NSE3)
- BCP1 (protein-transporting protein BCP1)
- WSS1 (metalloendopeptidase WSS1)
- SLX5 (SUMO-targeted ubiquitin ligase complex subunit SLX5)
- TDP1 (tyrosyl-DNA phosphodiesterase 1)
- NSE4 (Smc5-Smc6 complex subunit NSE4)
- GLC7 (type 1 serine/threonine-protein phosphatase catalytic subunit GLC7)
- CSM3 (Csm3p)
- HNT3 (DNA 5'-adenosine monophosphate hydrolase)
- HTA2 (histone H2A)
- SLX4 (Slx4p)
- HIM1 (Him1p)
- TRA1 (histone acetyltransferase TRA1)
- MSH1 (mismatch repair ATPase MSH1)
- SLX8 (SUMO-targeted ubiquitin ligase complex subunit SLX8)
